Organism: Homo sapiens
Source: Human Reference Atlas ASCT+B tables
Organ: allen brain
References: https://doi.org/10.64898/2025.12.15.694498

Gene markers (3):
GLI3 PENK TESPA1

Cell type: STRd D2 Matrix MSN, allen brain
Located in: dorsal striatum
